metanephric collecting duct development (GO:0072205)
Homo sapiens, miEAA, GO Annotations indirect mature

microRNAs (214):
hsa-miR-765 hsa-miR-449b-3p hsa-miR-559 hsa-miR-324-5p hsa-miR-3934-5p hsa-miR-6791-5p hsa-miR-3689a-3p hsa-miR-3691-5p hsa-let-7i-5p hsa-miR-548aj-5p hsa-miR-548ay-5p hsa-miR-4270 hsa-miR-615-3p hsa-miR-7107-5p hsa-miR-7113-5p hsa-miR-4756-5p hsa-miR-5196-5p hsa-miR-486-3p hsa-miR-6886-5p hsa-miR-1234-3p hsa-miR-7150 hsa-miR-6805-5p hsa-miR-4713-5p hsa-miR-640 hsa-miR-4691-3p
hsa-miR-6883-5p hsa-miR-20a-5p hsa-miR-4462 hsa-miR-3148 hsa-miR-548f-5p hsa-miR-329-3p hsa-miR-548az-5p hsa-miR-7106-5p hsa-miR-548b-5p hsa-miR-888-3p hsa-miR-8065 hsa-miR-6865-5p hsa-miR-1913 hsa-miR-6780a-5p hsa-miR-412-3p hsa-miR-4530 hsa-miR-4764-5p hsa-miR-223-5p hsa-miR-6824-5p hsa-miR-6821-3p hsa-miR-548au-5p hsa-miR-4691-5p hsa-miR-2277-5p hsa-miR-4784 hsa-miR-6837-5p
hsa-miR-6858-5p hsa-miR-4689 hsa-miR-920 hsa-miR-548t-5p hsa-miR-6887-3p hsa-miR-4763-3p hsa-miR-4697-5p hsa-miR-500b-3p hsa-miR-570-3p hsa-miR-3689b-3p hsa-miR-6851-5p hsa-miR-595 hsa-miR-6827-5p hsa-miR-23b-5p hsa-miR-6754-5p hsa-miR-4736 hsa-miR-216a-3p hsa-miR-3667-3p hsa-miR-548o-5p hsa-miR-4722-5p hsa-miR-4306 hsa-miR-6867-5p hsa-miR-6792-3p hsa-miR-4747-5p hsa-miR-4488
hsa-miR-429 hsa-miR-19b-3p hsa-miR-6722-3p hsa-miR-6777-3p hsa-miR-504-5p hsa-miR-6749-3p hsa-miR-147a hsa-miR-4278 hsa-miR-6893-5p hsa-miR-5090 hsa-miR-1471 hsa-miR-4632-3p hsa-miR-3681-5p hsa-miR-548a-5p hsa-miR-567 hsa-miR-548d-5p hsa-miR-548j-5p hsa-miR-423-5p hsa-miR-484 hsa-miR-6815-5p hsa-miR-6134 hsa-miR-8485 hsa-miR-3714 hsa-miR-4292 hsa-miR-6721-5p
hsa-miR-149-3p hsa-miR-4710 hsa-miR-4441 hsa-miR-4649-5p hsa-miR-1207-5p hsa-miR-6871-5p hsa-miR-3681-3p hsa-miR-4781-3p hsa-miR-548ap-5p hsa-miR-4704-3p hsa-miR-3689d hsa-miR-548w hsa-miR-324-3p hsa-miR-378a-5p hsa-miR-3689c hsa-miR-548c-3p hsa-miR-6090 hsa-miR-335-5p hsa-miR-548ae-5p hsa-miR-6785-5p hsa-miR-548g-5p hsa-miR-2277-3p hsa-miR-6085 hsa-miR-7108-3p hsa-miR-6790-3p
hsa-miR-212-3p hsa-miR-548aq-5p hsa-miR-6818-5p hsa-miR-1273h-5p hsa-miR-128-3p hsa-miR-4739 hsa-miR-548ak hsa-miR-6849-5p hsa-miR-1321 hsa-miR-6848-3p hsa-miR-9500 hsa-miR-3192-5p hsa-miR-548aw hsa-miR-6836-5p hsa-miR-6882-3p hsa-miR-3150b-3p hsa-miR-4688 hsa-miR-6132 hsa-miR-548bb-5p hsa-miR-548ar-5p hsa-miR-6843-3p hsa-miR-6789-5p hsa-miR-3184-5p hsa-miR-6775-5p hsa-miR-548as-5p
hsa-miR-4433b-3p hsa-miR-23a-5p hsa-miR-873-5p hsa-miR-1228-3p hsa-miR-6808-5p hsa-miR-19a-3p hsa-miR-6730-3p hsa-miR-150-5p hsa-miR-6729-5p hsa-miR-125a-3p hsa-miR-7854-3p hsa-miR-4698 hsa-miR-218-5p hsa-miR-744-5p hsa-miR-4313 hsa-miR-4787-5p hsa-miR-4300 hsa-miR-6726-5p hsa-miR-1237-5p hsa-miR-424-5p hsa-miR-5591-5p hsa-miR-6779-5p hsa-miR-766-5p hsa-miR-1909-3p hsa-miR-548y
hsa-miR-561-3p hsa-miR-6879-5p hsa-miR-4728-5p hsa-miR-5192 hsa-miR-548ad-5p hsa-miR-200b-3p hsa-miR-6820-5p hsa-miR-4644 hsa-miR-4467 hsa-miR-2116-3p hsa-miR-1468-3p hsa-miR-6799-5p hsa-miR-362-3p hsa-miR-127-5p hsa-miR-3620-3p hsa-miR-6743-5p hsa-miR-1249-3p hsa-miR-548i hsa-miR-548am-5p hsa-miR-4685-5p hsa-miR-548c-5p hsa-miR-532-3p hsa-miR-30b-3p hsa-miR-185-5p hsa-miR-1292-3p
hsa-miR-200c-3p hsa-miR-548x-5p hsa-miR-764 hsa-miR-451a hsa-miR-3914 hsa-miR-8084 hsa-miR-6813-5p hsa-miR-548h-5p hsa-miR-940 hsa-miR-6747-3p hsa-miR-548ab hsa-miR-377-3p hsa-miR-6770-3p hsa-miR-297
